# UTP binding

Organism: Candidozyma auris
Source: Gene Ontology annotations
Aspect: molecular function
Evidence codes: IEA electronic annotation

Binding to UTP, uridine 5'-triphosphate.

Genes annotated directly (1):
- RAS1 (Ras family GTPase RAS1): enables, IEA

Identifier: GO:0002134
Parent terms: is a pyrimidine ribonucleotide binding; is a anion binding
